Organism: Homo sapiens
Source: Harmonizome dataset DISEASES Text-mining Gene-Disease Association Evidence Scores
Set type: disease
Association: gene-disease associations from automated text-mining of biomedical literature
Measurement: association by text-mining

Genes (7):
ITGAD, RGMB, LGALS1, LYZ, ITGAM, PTEN, F2

Gene set: chronic monocytic leukemia
